Organism: Homo sapiens
Source: CellMarker 2.0
Tissue: Kidney
Condition: normal

Marker genes (12):
- CEACAM1 (CEA cell adhesion molecule 1): experiment (PMID 31465112)
- CHMP2A (charged multivesicular body protein 2A): experiment (PMID 31465112)
- CNDP2 (carnosine dipeptidase 2): experiment (PMID 31465112)
- COSMIC v89: experiment (PMID 31534204)
- EPS8L2 (EPS8 signaling adaptor L2): experiment (PMID 31465112)
- GTPase: experiment (PMID 31534204)
- KCNN4 (potassium calcium-activated channel subfamily N member 4): experiment (PMID 25848765)
- KRAS (KRas proto-oncogene, GTPase): experiment (PMID 31534204)
- PDCD6IP (programmed cell death 6 interacting protein): experiment (PMID 31465112)
- RNU: experiment (PMID 33006377)
- UCB(s): experiment (PMID 33006377)
- UTUC: experiment (PMID 33006377)

Cell type: Cancer cell, Kidney
Cell Ontology: CL:0001064
Papers: High expression of KCa3.1 in patients with clear cell renal carcinoma predicts high metastatic risk and poor survival. PloS one 2015 (PMID 25848765) | Searching for prognostic biomarkers for small renal masses in the urinary proteome. International journal of cancer 2019 (PMID 31465112) | Recurrent KRAS mutations in papillary renal neoplasm with reverse polarity. Modern pathology : an official journal of the United States and Canadian Academy 2019 (PMID 31534204) | The clonal relation of primary upper urinary tract urothelial carcinoma and paired urothelial carcinoma of the bladder. International journal of cancer 2020 (PMID 33006377)
